# ZNF891 (zinc finger protein 891)

Organism: Homo sapiens
Source: ChEA3 tissue library, other lower GI
Content: genes co-expressed with the factor in samples of this tissue

Co-expressed genes (300):
ZNF675, ZNF765, MPV17L, USP8, ZNF431, ZNF605, ZNF813, UBE2Q2P1, CEP152, ATXN3, ZNF546, EPB41L4A, TPTE2P2, ZNF43, ZNF26, SLC38A6, DMAC2L, FRRS1L, BCLAF3, CA5B, RP11-484L7.1, NSUN3, WHAMMP3, CCDC148, TEX9,
TMEM209, BDP1, DLEU1, SLC9A7, ZNF383, C12orf60, HELB, YIPF4, ZNF268, SSTR2, MCPH1, XKR4, ZNF549, RP11-1023L17.1, MYLK3, RRN3P1, METTL15, ZNF283, SHQ1, EPC1, ZNF345, CTD-2311M21.2, SCN1A, ZNF429, ZNF701,
USP49, SUGT1, CROCCP3, ZNF264, ALG11, VDAC1P8, MDM4, TPTEP1, LRIG2, CDKL5, LRP2BP, ZNF493, ZNF471, ODF2L, RP11-9J18.1, ZNF442, GAN, ANKRD20A19P, SLFN12L, SUZ12P1, MACROD2, FBXL13, KLRD1, IKZF3, NVL,
TIMM23B, KCNB1, FBXL20, USP3, ZNF200, ZNF506, ZNF808, CCDC122, ZNF714, CCT6A3P, ALG1L2, DNAL1, CTD-2554C21.2, ZNF529, RP11-124L9.2, ZNF788P, ANKRD36C, AGO3, RCAN3, EDRF1, ARID4B, ANKRD36, ZNF382, INO80D, ZNF566,
ZNF141, NSD3, WRN, XRCC2, TAOK1, ANKRD26, HYCC2, ZNF596, ZNF347, MDM2, DYNAP, ZNF154, CCDC125, MMS22L, ZNF816, HOOK3, ABRAXAS1, HLA-L, BAZ2B, KLRK1, ZNF793, SLC25A16, ZNF44, SCAI, EYS,
CTD-2245F17.3, PUS7L, LLPH, SANBR, ZNF426, AFG2A, HEATR3, F2RL3, CFAP92, ZNF790, ZNF562, POU5F2, ARHGEF38, ZNF121, FSD2, CFL1P1, GALR1, GVQW1, TIAM1, IQCH, IGFL4, ZNF66, RAD17, CSPG4P12, CC2D2B,
XX-CR54.1, HNRNPA1P54, QTRT2, ZNF197, ZNF333, CRPPA, RP11-504P24.3, PPFIA1, ZNF470, DENND6A, CCDC91, PGGT1B, MAPKAPK5, PIAS2, CTDSPL2, DISC1, RP11-177B4.1, EXPH5, SCAF11, ZNF708, DPY19L2P2, PPP1R9A, MED6, ZNF280D, CFAP69,
FAM231D, ZNF702P, ZNF397, BMS1P22, SNX18P3, ZNF670-ZNF695, MTO1, IPO5P1, MTERF1, ZNF845, CCDC90B, ERCC4, CEP83, ZNF568, ADCY10P1, CYB5R5, SNAPC1, FAM227A, PLGLB1, RP11-726G1.1, ZC3H6, LASP1NB, NPAP1, TPH2, GTF2H2,
ZNF37A, ROCK1, SERPINA10, ZNF257, RP11-646I6.3, CHMP1B2P, INTU, TTC5, ZNF19, SEC22A, TMOD3, SMURF2, RP5-1021I20.4, ZNF737, ZNF774, NSUN6, TRIM13, PGBD4, INTS6, FBXO22, ARIH1, PDP2, FBXO24, MTAP, QTMAN,
EFCAB13, TAC4, ZNF761, RP11-815J4.6, ZNF320, NUDT3, RP5-1063M23.3, DHX57, ZNF573, CCDC30, ZNF432, RUFY3, GUSBP1, MMAA, ANKRD12, PRPF18, ZNF571, SPICE1, HAUS3, KIAA2012, FAM47E, TMF1, ZNF772, ZNF555, ZNF519,
WDR89, PFN1P2, GCC2, FRMD4B, RP11-226E21.4, ALG10, SLC71A3P, ZNF468, ZNF559, MRPL42, SCART1, ZNF844, CCDC66, METTL6, AP3B2, LRRC37BP1, LRRC37B, ATP6AP1L, HTRA4, RP11-381O7.3, ZNF518A, TSEN2, ZNF28, BICD1, GTPBP10,
ZNF525, ZNF544, SLC35A3, HAUS2, RDH16, SENP7, CSMD3, RP11-526A4.1, OSGEPL1, RYR3, GTF2IP12, ZNF480, SMG1P7, L3MBTL1, NEMF, PHIP, CHRNA5, C6orf163, RBM39, KIAA1958, CEP97, SHPRH, GNRHR, ARHGAP11B, MRPS31P5
